microRNA set: Cerebral Hemorrhage, Traumatic
Species: Mus musculus
Database: miEAA, MNDR mature

microRNAs (1):
mmu-miR-223-3p
